Organism: Homo sapiens
Source: Harmonizome dataset NURSA Protein Complexes
Set type: protein complex
Association: protein-protein complex associations by identification of protein in complex recovered using IP-MS
Measurement: protein complex by immuno-precipitation followed by mass spectrometry

Genes (34):
- ACTG2 (actin gamma 2, smooth muscle)
- BRCA2 (BRCA2 DNA repair associated)
- CMIP (c-Maf inducing protein)
- DAPK1 (death associated protein kinase 1)
- DAPK3 (death associated protein kinase 3)
- DCD (dermcidin)
- DSG1 (desmoglein 1)
- EEF1A2 (eukaryotic translation elongation factor 1 alpha 2)
- EMC1 (ER membrane protein complex subunit 1)
- ERCC6 (ERCC excision repair 6, chromatin remodeling factor)
- HRNR (hornerin)
- HSPA1B (heat shock protein family A (Hsp70) member 1B)
- HSPA5 (heat shock protein family A (Hsp70) member 5)
- HSPA6 (heat shock protein family A (Hsp70) member 6)
- HSPA8 (heat shock protein family A (Hsp70) member 8)
- HSPB1 (heat shock protein family B (small) member 1)
- LENG8 (leukocyte receptor cluster member 8)
- LMNA (lamin A/C)
- LUZP1 (leucine zipper protein 1)
- PRPF19 (pre-mRNA processing factor 19)
- RB1 (RB transcriptional corepressor 1)
- RBBP7 (RB binding protein 7, chromatin remodeling factor)
- RIF1 (replication timing regulatory factor 1)
- RPL7 (ribosomal protein L7)
- TCAF1 (TRPM8 channel associated factor 1)
- TOP1 (DNA topoisomerase I)
- TOP2A (DNA topoisomerase II alpha)
- TREML1 (triggering receptor expressed on myeloid cells like 1)
- TUBA3E (tubulin alpha 3e)
- TUBB (tubulin beta class I)
- TUBB2A (tubulin beta 2A class IIa)
- TUBB4B (tubulin beta 4B class IVb)
- TUBB6 (tubulin beta 6 class V)
- UBA52 (ubiquitin A-52 residue ribosomal protein fusion product 1)

Gene list: EPI-2399-1 (CTNNBL1)
